Organism: Homo sapiens
Source: Enrichr library Virus-Host PPI P-HIPSTer 2020
Set type: human proteins that interact, or are predicted to interact, with a virus or viral protein
Resource: http://phipster.org/

Genes (189):
EZR, LZTR1, KCTD14, RB1, KCTD3, KCTD13, KLHL22, KLHL38, STAT3, KBTBD3, KBTBD7, KLHL7, ZBTB22, KBTBD6, KLHL8, KLHL11, SHKBP1, KLHL32, ZBTB18, KLHL20, ZBTB7C, BTBD8, GAN, KLHL13, FBXO6,
ZBTB6, IVNS1ABP, ISG15, ZBTB7A, UBD, NACC2, KLHDC8B, ABTB1, KLHDC3, KLHL10, ZBTB21, KLHDC8A, NACC1, KLHL6, ENC1, KLHL27, APP, BTBD16, BCL6, SPOPL, ZBTB3, SUMO1, ZBTB26, BTBD6, RCBTB1,
ZBTB49, KLHL40, KLHL2, NEDD8, ZBTB45, KCTD17, BAG6, YWHAE, ZBTB9, BRCA1, BTBD2, SLX4, STAT1, HIC1, RHOBTB1, ZBTB46, KLHL30, BTBD19, SRPK2, KLHL26, ZBTB12, KBTBD2, KCTD4, BCL6B, SUMO2,
MIF, ZBTB8B, ZBTB39, BTBD1, HSPA4, LGALS3BP, ZBTB33, YWHAG, ZBTB47, CSNK2A1, ZBTB32, ASB9, KLHL41, KLHL25, PRKAA1, HIC2, KCTD2, PATZ1, TRAF2, CUL1, ZBTB25, KCTD5, KLHL42, PSMD1, KEAP1,
ZBTB40, EP300, ZBTB10, KBTBD12, ZBTB38, KLHL4, BTBD3, RCBTB2, KCTD10, ZBTB35, ZBTB5, ZBTB1, KLHL17, ZBTB4, KLHL9, KLHL1, BACH2, YWHAQ, ZBTB24, BTBD7, KCTD6, TP53, KLHL23, VCAM1, KLHL33,
BACH1, ZBTB16, KCTD21, VHL, ABTB2, RHOBTB2, MYNN, ZBTB7B, KLHL35, KLHL29, KLHL5, IBTK, MKLN1, PFAS, KLHL21, GRB2, UBB, YWHAH, ZBTB44, KLHL3, ZBTB2, RHOBTB3, ZBTB37, HSPA5, KLHL14,
KLHL34, BTBD17, GZF1, RABEPK, GMCL2, ABTB3, KCTD8, KLHL36, FN1, ZBTB34, YWHAZ, ZBTB8A, ZBTB20, KBTBD11, ZBTB11, ZBTB42, ZBTB43, CCIN, KCNRG, YWHAB, ZBTB17, BTBD18, BAG3, KLHL12, SRC,
SANBR, UBC, SPOP, KLHDC10, KLHL24, TRAF5, KLHL31, BTBD9, KCNG2, ZBTB41, ZBTB14, KLHL18, SQSTM1, SMAD3

Gene set: Cowpox virus CPXV013 protein (gene: CPXV013 CDS)
